MP_DECREASED_HEPATOCYTE_NUMBER
Mus musculus, MSigDB 2026.2.Mm, Mammalian Phenotype Ontology

fewer than normal number of parenchymal liver cells

Exact source: MP:0000606

Members (15):
Ncoa6 Pros1 Ada Mdk Akt1 Cebpa Lrp1 Rb1 Iqgap2 Rb1cc1 Atf4 Scp2 Jarid2 Birc6 Map2k4
